# succinyl-CoA metabolic process

Organism: Xenopus tropicalis
Source: Gene Ontology annotations
Aspect: biological process
Evidence codes: IBA biological aspect of ancestor; IEA electronic annotation

The chemical reactions and pathways involving succinyl-CoA, a compound composed of the monovalent acyl group 3-carboxypropanoyl, derived from succinic acid by loss of one OH group, linked to coenzyme A.

Genes annotated directly (2):
- sucla2 (succinate-CoA ligase, ADP-forming, beta subunit): involved in, IBA
- suclg2 (succinate-CoA ligase, GDP-forming, beta subunit): acts upstream of or within, IEA | involved in, IBA

Identifier: GO:0006104
Synonyms: succinyl-CoA metabolism
Parent terms: is a acyl-CoA metabolic process
